microRNA set: GO0032059 bleb
Species: Rattus norvegicus
Database: miEAA, miRWalk GO mature

microRNAs (5):
rno-miR-338-3p, rno-miR-29c-3p, rno-miR-293-5p, rno-miR-21-5p, rno-miR-494-3p
